# Acrocephalopolysyndactyly type 2

Organism: Homo sapiens
Source: DisGeNET, all sources
Class: Disease or Syndrome

Score 0.3 or more (2):
MEGF8, RAB23

Score below 0.1, mostly text-mined (5):
ATRX GLI3 ZC4H2 AASDHPPT ARL13B

UMLS: C1275078
